autosomal recessive nonsyndromic deafness 121
Rattus norvegicus, Alliance of Genome Resources disease annotations

An autosomal recessive nonsyndromic deafness characterized by congenital or prelingual moderate sensorineural hearing loss that has material basis in homozygous or compound heterozygous mutation in the GPR156 gene on chromosome 3q13.

Identifier: DOID:0070675
Synonyms: DEAFNESS, AUTOSOMAL RECESSIVE 121; DFNB121; HEARING LOSS, AUTOSOMAL RECESSIVE 121
Parent terms: is a autosomal recessive nonsyndromic deafness
Evidence codes: IEA electronic annotation

Associated genes (1):
- Gpr156 (G protein-coupled receptor 156): implicated via orthology, IEA based on GPR156 (Hsa)
